Organism: Macaca mulatta
Source: Gene Ontology annotations
Aspect: molecular function
Evidence codes: IBA biological aspect of ancestor; IEA electronic annotation

Genes annotated directly (3):
- BFSP1 (beaded filament structural protein 1): enables, IBA; IEA
- CRYGB (crystallin gamma B): enables, IBA; IEA
- CRYGS (crystallin gamma S): enables, IBA; IEA

Genes annotated directly: enables, IEA (9):
- HSPB6 (heat shock protein family B (small) member 6)
- CRYAB (crystallin alpha B)
- CRYAA (crystallin alpha A)
- BFSP2 (beaded filament structural protein 2)
- MIP (major intrinsic protein of lens fiber)
- HSPB2 (heat shock protein family B (small) member 2)
- LIM2 (lens intrinsic membrane protein 2)
- VIM (vimentin)
- CPOX (coproporphyrinogen oxidase)

Genes annotated directly: enables, IBA (12):
CRYGN, CRYGC, CRYGA, CRYBA4, CRYBB1, CRYBA2, CRYGD, CRYBB3, LOC711450, ARL6, CRYBB2, CRYBA1

GO term: structural constituent of eye lens
The action of a molecule that contributes to the structural integrity of the lens of an eye.
Identifier: GO:0005212
Parent terms: is a structural molecule activity
